Organism: Homo sapiens
Source: ChEA3 tissue library, hematopoietic
Content: genes co-expressed with the factor in samples of this tissue

Co-expressed genes (300):
CH17-60O17.5, IGHV4-31, IGLV3-9, UNC93B4, MT1CP, UNC93B2, ZNF37CP, BMPR1AP2, IGHV4-55, TRIM55, BMS1P13, MEI1, BMPR1AP1, GPR15, KCNJ9, RP11-225N10.3, HERPUD1, ROCK1P1, CADM4, CCRL2, GUCY2D, LRRC23, IGLC2, POLE4, IGHA1,
ZDHHC16, SRFBP1, IGHV4-28, AC003006.7, BMS1P12, CIMAP3, TLE6, KRT19P1, SUN3, CHD6, BTRC, SSPN, FHIP1A, TCP11L1, ALKBH8, PNOC, GDAP1, RASGRP3, RP5-1052I5.2, IGLCOR22-1, ZNF602P, PTPN2P1, SNX15, CBLN1, UNC93B6,
UBE3B, SLC32A1, RP11-3J10.7, PDK1, RP11-63K6.4, NSF, IGLC3, TXNDC5, NUDT7, IGHV4-61, MED31, BMS1P1, PARM1, PCED1B, COX20, DERL3, MYBPHL, BET1, B4GALT1, IGLC4, AC138645.2, AC024082.4, FBXW7, EIF3L, IGLC6,
SLC5A7, CEP95, IGKJ2, NPM1P33, CYFIP1, CD4, IGLC5, PTPN2, METTL2B, PROC, CDC42BPG, SEL1L, SEC14L1, PPIAP24, TMEM258, CCDC110, SLAMF7, HNRNPUP1, AC243945.1, FEM1B, RP3-508D13.1, RP11-686D22.10, RP11-681H10.1, LINS1, TOP6BL,
CCDC39, OR10AE1P, TRIM38, PSMA2, CUTA, EIF2A, UBE2Q1, FKBP11, MEF2B, MRPS31P2, EDC4, UAP1, TNFRSF17, EIF4A3, GIPR, STK40, DUSP5, SSR4, RP11-397A15.4, SLC41A2, PCNT, TSLIG3A, IGHGP, RP1-309K20.6, SEC11C,
DDX20, ABCA5, IGHG3, IGLL5, IGKV3D-11, IGHV3-63, IGLV2-8, IGHV3-75, MTND5P2, IGKC, IGHV3OR16-8, PCGF5, JCHAIN, IGHV1-46, IGKV1D-33, IGHV1-69, IGKV1-6, RMP64, IGHV4-59, IGLV1-44, IGHV1OR15-2, MYL2, IGHV3-7, IGHV3-43, AMPD1,
MLPH, IGHV3-35, IGLV2-11, IGLV2-23, IGHV2-26, IGKV3-7, RP11-295P22.2, IGLV3-10, IGLV6-57, IGHV3-52, IGKV2D-29, IGHV3OR16-16, IGLV5-45, IGLV3-1, CH17-60O17.7, IGHV1-67, IGLC7, AC233755.2, IGKV3-15, IGKV3D-20, RP1-19N1.1, IGLV2-28, IGHV3-15, SLC47A2, IGHV3-74,
IGHV3-16, IGHV3OR16-9, IGKV1D-8, IGKV1-9, IGKV2-30, IGKV1-5, IGHV7-34-1, IGHV1OR15-9, CCDC82, IGHV3OR15-7, IGLV3-16, IGHV3-60, IGHV3-47, IGKV1-27, ANKRA2, IGLV2-33, IGHG1, IGLV2-34, IGHV3-49, IGHV3-11, IGHV3-48, IGLV1-51, IGHV3OR16-15, IGHG2, IGHV3-23,
IGKV1OR2-108, IGKV1-12, IGHV3-62, GPRC5D, IGKV3OR2-268, IGHV1-24, IGKV1-16, IGHV3-6, IGHV2-5, IGKV2D-28, IGLV3-21, IGHV3-25, IGLV1-40, AC009286.1, IGKV3D-15, IGHG4, ERN1, IGKV1-17, CH17-212P11.4, IGKV2OR2-1, RP11-456P18.2, IGHV3-20, AC233755.1, IGHV1-18, IGKV4-1,
IGHV3-53, IGHV3-30, IGLV2-18, AC136616.2, NEB, IGHV1-2, IGHV1OR16-1, IGKV1D-42, RP11-113D6.10, IGKV1D-17, OR4C6, SDAD1, IGLV5-48, IGHV3-33, BMS1P8, RP11-812E19.9, IGHV3-42, AC096579.13, ACAT1, RP3-399J4.4, BPNT1, IGLV3-29, IGKV1D-37, IGKV2-40, IGKV2OR22-4,
IGHV4-39, ZCCHC4, IGLV4-69, IGLV2-14, IGHV2-70, RTCA, IGKV1OR22-1, IGLV1-36, SPCS2, IGHV3OR16-13, IGHV6-1, KB-288A10.19, HSP90B1, IGHV3-72, IGKV2OR2-8, IGLV1-50, IGKV2OR2-2, SMIM14, MTHFD1P1, CH17-224D4.1, IGKV1D-43, SLC10A7, CYRIA, IGHV5-51, IGHV3OR16-12,
RP11-546B8.6, IGHV3-73, IGLV1-62, IGKV2D-18, NT5C1B-RDH14, AC141272.1, RP11-294C11.2, IGKV2D-40, IGKV1-39, IGLV3-32, CCDC186, SRP54, CCL4L2, GIMAP8, KCNJ10, AHI1, MKRN2OS, IGHV3-38, IGKV1OR2-1, PLEKHA7, IGKV1OR9-1, SELENOS, AC016142.1, AC104981.1, AL133335.1

Transcription factor: PRDM1 (PR/SET domain 1)
